# RP9

Organism: Homo sapiens
Source: Harmonizome dataset Pathway Commons Protein-Protein Interactions
Set type: interacting protein
Association: protein-protein associations from low-throughput or high-throughput protein-protein interaction data
Measurement: association by data aggregation

retinitis pigmentosa 9 (autosomal dominant). The protein encoded by this gene can be bound and phosphorylated by the protooncogene PIM1 product, a serine/threonine protein kinase . This protein localizes in nuclear speckles containing the splicing factors, and has a role in pre-mRNA splicing. CBF1-interacting protein (CIR), a corepressor of CBF1, can also bind to this protein and effects alternative splicing. Mutations in this gene result in autosomal dominant retinitis pigmentosa-9. This gene has a pseudogene (GeneID: 441212), which is located in tandem array approximately 166 kb distal to this gene. [provided by RefSeq, Sep 2009] (NCBI Entrez Gene Database, 6100)

Genes (5):
APP CIRSR SRSF1 SUMO2 U2AF1

Link: http://www.ncbi.nlm.nih.gov/gene/6100
